Astro L1 Fgfr3 Serpini2 (id:50)
Homo sapiens, Enrichr library HuBMAP ASCT plus B augmented w RNAseq Coexpression

Set type: marker genes of a cell type
Resource: https://hubmapconsortium.github.io/ccf-asct-reporter/

Genes (96):
- AK9 (adenylate kinase 9)
- AKAP14 (A-kinase anchoring protein 14)
- ANKFN1 (ankyrin repeat and fibronectin type III domain containing 1)
- ANKRD66 (ankyrin repeat domain 66)
- APOBEC4 (apolipoprotein B mRNA editing enzyme catalytic polypeptide like 4)
- ARMC3 (armadillo repeat containing 3)
- BPIFA1 (BPI fold containing family A member 1)
- C11orf97 (chromosome 11 open reading frame 97)
- C1orf87 (chromosome 1 open reading frame 87)
- C6orf118 (chromosome 6 open reading frame 118)
- CAPS2 (calcyphosine 2)
- CAPSL (calcyphosine like)
- CCDC30 (coiled-coil domain containing 30)
- CCDC60 (coiled-coil domain containing 60)
- CFAP100 (cilia and flagella associated protein 100)
- CFAP126 (cilia and flagella associated protein 126)
- CFAP206 (cilia and flagella associated protein 206)
- CFAP210 (cilia and flagella associated protein 210)
- CFAP221 (cilia and flagella associated protein 221)
- CFAP276 (cilia and flagella associated protein 276)
- CFAP43 (cilia and flagella associated protein 43)
- CFAP47 (cilia and flagella associated protein 47)
- CFAP52 (cilia and flagella associated protein 52)
- CFAP65 (cilia and flagella associated protein 65)
- CFAP70 (cilia and flagella associated protein 70)
- CFAP90 (cilia and flagella associated protein 90)
- CIMIP1 (ciliary microtubule inner protein 1)
- CIMIP6 (ciliary microtubule inner protein 6)
- DCDC1 (doublecortin domain containing 1)
- DNAH10 (dynein axonemal heavy chain 10)
- DNAH11 (dynein axonemal heavy chain 11)
- DNAH12 (dynein axonemal heavy chain 12)
- DNAH6 (dynein axonemal heavy chain 6)
- DNAH7 (dynein axonemal heavy chain 7)
- DNAH9 (dynein axonemal heavy chain 9)
- DNAI1 (dynein axonemal intermediate chain 1)
- DRC1 (dynein regulatory complex subunit 1)
- DRC7 (dynein regulatory complex subunit 7)
- DRC9 (dynein regulatory complex subunit 9)
- DYDC2 (DPY30 domain containing 2)
- ECT2L (epithelial cell transforming 2 like)
- EFCAB6 (EF-hand calcium binding domain 6)
- EFHC1 (EF-hand domain containing 1)
- ENKUR (enkurin, TRPC channel interacting protein)
- ERICH3 (glutamate rich 3)
- FAM216B (family with sequence similarity 216 member B)
- FAM81B (family with sequence similarity 81 member B)
- FMO6P (flavin containing dimethylaniline monoxygenase 6, pseudogene)
- FRMPD2 (FERM and PDZ domain containing 2)
- GRM7 (glutamate metabotropic receptor 7)
- HYDIN (HYDIN axonemal central pair apparatus protein)
- IQUB (IQ motif and ubiquitin domain containing)
- KIF27 (kinesin family member 27)
- LRGUK (leucine rich repeats and guanylate kinase domain containing)
- LRRIQ1 (leucine rich repeats and IQ motif containing 1)
- MAP3K19 (mitogen-activated protein kinase kinase kinase 19)
- MDH1B (malate dehydrogenase 1B)
- MORN5 (MORN repeat containing 5)
- MROH9 (maestro heat like repeat family member 9)
- NEK5 (NIMA related kinase 5)
- NWD1 (NACHT and WD repeat domain containing 1)
- OMG (oligodendrocyte myelin glycoprotein)
- PACRG (parkin coregulated)
- PPIL6 (peptidylprolyl isomerase like 6)
- PPP1R42 (protein phosphatase 1 regulatory subunit 42)
- PTPRT (protein tyrosine phosphatase receptor type T)
- RFX3 (regulatory factor X3)
- RGS22 (regulator of G protein signaling 22)
- RSPH1 (radial spoke head component 1)
- RSPH4A (radial spoke head component 4A)
- SERPINI2 (serpin family I member 2)
- SLC15A2 (solute carrier family 15 member 2)
- SLC9C2 (solute carrier family 9 member C2 (putative))
- SNTN (sentan, cilia apical structure protein)
- SPAG17 (sperm associated antigen 17)
- SPAG6 (sperm associated antigen 6)
- SPATA17 (spermatogenesis associated 17)
- SPEF2 (sperm flagellar and cilia associated 2)
- SRGAP3 (SLIT-ROBO Rho GTPase activating protein 3)
- STK33 (serine/threonine kinase 33)
- STOML3 (stomatin like 3)
- TCP11X2 (t-complex 11 family, X-linked 2)
- TEKT1 (tektin 1)
- TEKT2 (tektin 2)
- TEX26 (testis expressed 26)
- TEX9 (testis expressed 9)
- TMEM232 (transmembrane protein 232)
- TSPAN19 (tetraspanin 19)
- TTC29 (tetratricopeptide repeat domain 29)
- TTLL9 (tubulin tyrosine ligase like 9)
- VWA3A (von Willebrand factor A domain containing 3A)
- VWA3B (von Willebrand factor A domain containing 3B)
- WDR38 (WD repeat domain 38)
- WDR49 (WD repeat domain 49)
- WFDC6 (WAP four-disulfide core domain 6)
- ZBBX (zinc finger B-box domain containing)
